# TG(18:2(9Z,12Z)/20:0/18:2(9Z,12Z))

Organism: Homo sapiens
Source: Harmonizome dataset HMDB Metabolites of Enzymes
Set type: metabolite
Association: protein-metabolite associations by manual literature curation
Measurement: association by literature curation

Genes (34):
APOA1, APOA4, APOA5, APOB, APOC3, APOE, CD36, CEL, CES1, CETP, CPT1A, CPT1B, CPT2, DGAT1, DGAT2, LIPA, LIPC, LIPE, LIPF, LIPG, LPL, MGLL, MOGAT1, MOGAT2, MOGAT3,
MTTP, P4HB, PLB1, PNLIP, PNLIPRP1, PNLIPRP2, PNPLA3, PNPLA4, SLC27A1

Link: http://www.hmdb.ca/metabolites/HMDB52456
